Signature: Down syndrome
Species: Homo sapiens
Database: PTMsigDB
Category: disease-associated sites curated by PhosphoSitePlus

Proteins with sites that go up (3):
- CRYAB (crystallin alpha B): S45 up; S59 up; PMID 19272359
- MAPT (microtubule associated protein tau): S396 up; S404 up; PMID 24033439
- TP53 (tumor protein p53): S15 up; PMID 20696760
